GO term: voltage-gated sodium channel activity
Species: Canis lupus familiaris
Database: Gene Ontology annotations
Description: Enables the transmembrane transfer of a sodium ion by a voltage-gated channel. A voltage-gated channel is a channel whose open state is dependent on the voltage across the membrane in which it is embedded.
Identifier: GO:0005248
Synonyms: voltage gated sodium channel activity; voltage-dependent sodium channel activity; voltage-gated sodium ion channel activity; voltage-sensitive sodium channel
Parent terms: is a sodium channel activity
Child terms with annotated genes: voltage-gated sodium channel activity involved in cardiac muscle cell action potential (4)
Aspect: molecular function
Evidence codes: IBA biological aspect of ancestor; IEA electronic annotation; ISS sequence or structural similarity

Genes annotated directly (5):
- CACNA1I (calcium voltage-gated channel subunit alpha1 I): enables, IBA
- CACNA1B (calcium voltage-gated channel subunit alpha1 B): enables, IBA
- SCN10A (sodium voltage-gated channel alpha subunit 10): enables, IEA; IBA; ISS
- PKD2 (polycystin 2, transient receptor potential cation channel): enables, IBA; IEA
- TPC3 (two pore segment channel 3): enables, IBA

Genes annotated directly: enables, IEA (8):
- HCN1 (hyperpolarization activated cyclic nucleotide gated potassium channel 1)
- HCN2 (hyperpolarization activated cyclic nucleotide gated potassium and sodium channel 2)
- HCN4 (hyperpolarization activated cyclic nucleotide gated potassium channel 4)
- HCN3 (hyperpolarization activated cyclic nucleotide gated potassium channel 3)
- SCN7A (sodium voltage-gated channel alpha subunit 7)
- SCN8A (sodium voltage-gated channel alpha subunit 8)
- TPCN1 (two pore segment channel 1)
- SCN5A (sodium voltage-gated channel alpha subunit 5)

Genes annotated directly: enables, IEA; IBA (6):
- SCN11A (sodium voltage-gated channel alpha subunit 11)
- SCN1A (sodium voltage-gated channel alpha subunit 1)
- SCN2A (sodium voltage-gated channel alpha subunit 2)
- SCN3A (sodium voltage-gated channel alpha subunit 3)
- SCN4A (sodium voltage-gated channel alpha subunit 4)
- SCN9A (sodium voltage-gated channel alpha subunit 9)

Further genes annotated to more specific terms (2):
- SCN2B (sodium voltage-gated channel beta subunit 2)
- SCN3B (sodium voltage-gated channel beta subunit 3)
